# PD 146176

Organism: Homo sapiens
Source: Probes & Drugs

Targets (5):
- MEN1 (menin 1): biochemical pActivity 5.55
- RORC (RAR related orphan receptor C): biochemical pActivity 5.18
- FFP: biochemical pActivity 4.3
- ALOX15 (arachidonate 15-lipoxygenase): inhibitor; biochemical pActivity 6.7; cellular pActivity 6.09
- KMT2A (lysine methyltransferase 2A): biochemical pActivity 5.55
